# GO0023019 signal transduction involved in regulation of gene expression

Organism: Homo sapiens
Source: miEAA, miRWalk GO mature

microRNAs (18):
hsa-miR-1-3p, hsa-miR-10b-5p, hsa-miR-124-3p, hsa-miR-142-3p, hsa-miR-15b-5p, hsa-miR-197-3p, hsa-miR-200b-3p, hsa-miR-24-3p, hsa-miR-30a-5p, hsa-miR-335-5p, hsa-miR-34a-5p, hsa-miR-34b-5p, hsa-miR-34c-5p, hsa-miR-375-3p, hsa-miR-449a, hsa-miR-629-5p, hsa-miR-765, hsa-miR-766-3p
